Gene list: Acetic acid (HMDB00042)
Species: Homo sapiens
Database: Enrichr library HMDB Metabolites
Set type: enzymes and proteins linked to a metabolite
Resource: http://www.hmdb.ca/downloads

Genes (29):
- ALDH2 (aldehyde dehydrogenase 2 family member)
- ALDH3B2 (aldehyde dehydrogenase 3 family member B2)
- ACOT12 (acyl-CoA thioesterase 12)
- ACY3 (aminoacylase 3)
- ALDH3A1 (aldehyde dehydrogenase 3 family member A1)
- CYP17A1 (cytochrome P450 family 17 subfamily A member 1)
- ACHE (acetylcholinesterase (Yt blood group))
- PLA2G7 (phospholipase A2 group VII)
- ACYP2 (acylphosphatase 2)
- ALDH3B1 (aldehyde dehydrogenase 3 family member B1)
- PAFAH1B1 (platelet activating factor acetylhydrolase 1b regulatory subunit 1)
- ACSS1 (acyl-CoA synthetase short chain family member 1)
- PAFAH1B3 (platelet activating factor acetylhydrolase 1b catalytic subunit 3)
- PON3 (paraoxonase 3)
- PAFAH1B2 (platelet activating factor acetylhydrolase 1b catalytic subunit 2)
- ALDH1A3 (aldehyde dehydrogenase 1 family member A3)
- PAFAH2 (platelet activating factor acetylhydrolase 2)
- ALDH3A2 (aldehyde dehydrogenase 3 family member A2)
- CLYBL (citramalyl-CoA lyase)
- ACSS2 (acyl-CoA synthetase short chain family member 2)
- ALDH1B1 (aldehyde dehydrogenase 1 family member B1)
- ACY1 (aminoacylase 1)
- ASPA (aspartoacylase)
- ALDH9A1 (aldehyde dehydrogenase 9 family member A1)
- SIAE (sialic acid acetylesterase)
- ALDH7A1 (aldehyde dehydrogenase 7 family member A1)
- ACYP1 (acylphosphatase 1)
- PIGL (phosphatidylinositol glycan anchor biosynthesis class L)
- PON2 (paraoxonase 2)
